Organism: Mus musculus
Source: Enrichr library MGI Mammalian Phenotype 2017
Set type: genes associated with a phenotype

Genes (20):
Ccr9, Angptl4, Ccl25, Foxp3, Il10rb, Il2rg, Il7, Jak3, Ltb, Nfkb2, Nkx2-3, Ptgs2, Relb, Rrm2b, Runx3, Ryr2, Sharpin, Tcirg1, Tnfrsf11a, Txnip

Gene list: MP:0005232 abnormal mesenteric lymph node morphology
